Organism: Macaca mulatta
Source: Gene Ontology annotations
Aspect: biological process
Evidence codes: IEA electronic annotation

Genes annotated directly (1):
- SOX11 (SRY-box transcription factor 11): involved in, IEA

Further genes annotated to more specific terms (5):
NKX2-1 BMP4 TBX2 CTSH CTSZ

GO term: lung morphogenesis
The process in which the anatomical structures of the lung are generated and organized.
Identifier: GO:0060425
Parent terms: is a animal organ morphogenesis; part of lung development
Child terms with annotated genes: epithelial tube branching involved in lung morphogenesis (5)
